8-oxo-7,8-dihydroguanosine triphosphate pyrophosphatase activity
Arabidopsis thaliana, Gene Ontology annotations

Catalysis of the reaction: 8-oxo-7,8-dihydroguanosine triphosphate (8-oxo-GTP) + H2O = 8-oxo-7,8-dihydroguanosine diphosphate (8-oxo-GDP) + phosphate. 8-oxo-7,8-dihydroguanosine triphosphate (8-oxo-GTP) is the oxidised form of the free guanine nucleotide and can act as a potent mutagenic substrate for transcription.

Identifier: GO:0008413
Synonyms: 7,8-dihydro-8-oxoguanine-triphosphatase activity; 8-oxo-7,8-dihydroguanine triphosphatase activity; 8-oxo-7,8-dihydroguanosine triphosphatase activity; 8-oxo-GTPase activity
Parent terms: is a nucleoside triphosphate diphosphatase activity
Aspect: molecular function
Evidence codes: IBA biological aspect of ancestor; IDA direct assay; IEA electronic annotation

Genes annotated directly (1):
- NUDX1 (nudix hydrolase 1): enables, IDA PMID:17804481; IBA; IEA
